GO term: regulation of cell projection organization
Species: Canis lupus familiaris
Database: Gene Ontology annotations
Description: Any process that modulates the frequency, rate or extent of a process involved in the formation, arrangement of constituent parts, or disassembly of cell projections.
Identifier: GO:0031344
Synonyms: regulation of cell projection organisation
Parent terms: is a regulation of cellular component organization
Regulates: regulates cell projection organization
Child terms with annotated genes: negative regulation of cell projection organization (63); positive regulation of cell projection organization (144); regulation of cell projection assembly (125); regulation of plasma membrane bounded cell projection organization (293); regulation of neuron projection arborization (5)
Aspect: biological process
Evidence codes: IBA biological aspect of ancestor; IEA electronic annotation

Genes annotated directly (6):
- MACF1 (microtubule actin crosslinking factor 1): involved in, IEA
- ARAP1 (ArfGAP with RhoGAP domain, ankyrin repeat and PH domain 1): involved in, IBA
- ERMN (ermin): involved in, IBA; IEA
- LRRK2 (leucine rich repeat kinase 2): involved in, IBA
- LOC609816 (protein pitchfork-like): involved in, IEA
- LOC611691 (protein pitchfork-like): involved in, IBA; IEA

Further genes annotated to more specific terms (295):
A0A8I3P5T9, A0A8I3PNN9, A0A8I3Q4R3, ABHD17B, ABI3, ABITRAM, ABL2, ACAP3, ACP4, ADGRB3, AKIRIN1, ALK, ANKRD27, ANLN, APBB1, APOE, ARHGAP24, ARHGAP33, ARHGAP35, ARHGAP44, ATG3, ATG5, ATOH7, ATP8B1, AVIL,
BAG5, BCL11A, BDNF, BMP7, BMPR2, BRSK1, CAMK1, CAMK1D, CAMK2G, CAMSAP2, CAPRIN1, CAPRIN2, CAPZB, CARMIL1, CAV1, CBFA2T2, CCDC88A, CCL21, CCP110, CD44, CDC42, CDC42EP1, CDC42EP2, CDC42EP3, CDC42EP4,
CDC42EP5, CDHR2, CDHR5, CDK5, CDK5R1, CDKL3, CDKL5, CEP135, CEP97, CHODL, CNTROB, COBL, CORO1C, CROCC, CSF2, CSMD3, CUL7, CUX2, DAB2IP, DBNL, DCDC2, DDR1, DDR2, DEF8, DGKG,
DIP2B, DMTN, DOCK11, DPYSL5, DRAXIN, DSCAM, DYNC2LI1, DYNLT2B, EFHC2, EFNB3, ENTR1, EP300, EPHA2, EPHA4, EPHA7, EPHB3, EPS8, EPS8L1, EPS8L2, EPS8L3, EVI5L, EZR, F2RL1, FAM110C, FAT3,
FBXO7, FBXW8, FER, FES, FRMD7, FUT9, FZD4, GAK, GDI1, GDI2, GFI1, GNG2, GPM6A, GSK3A, GSK3B, HAP1, HCK, HECW1, HECW2, HRAS, IFT140, IFT20, IFT88, IL5, INS,
ISLR, ISLR2, KATNIP, KCTD10, KCTD12, KCTD17, KIAA0319, KIF21A, KIF26A, KIF9, KNDC1, KREMEN1, LIMA1, LOC119866928, LOC403934, LPAR1, LRP4, LRRC4C, LRRC7, LUZP1, LZTS1, LZTS3, MAP2, MAP3K13, MAP6,
MAPK15, MARCHF7, MARK2, MCIDAS, MIEN1, MNS1, MPHOSPH9, MSTN, MT-III, MYCBP2, MYLIP, MYO10, MYO3A, MYO3B, MYO9A, NCKAP1, NCKIPSD, NDEL1, NDNF, NEDD4, NEDD4L, NEURL1, NGEF, NLGN1, NOVA2,
NRP1, NTNG2, NTRK1, NTRK2, NTRK3, OBSL1, OCLN, ODAD3, ODF2, ODF2L, PACSIN1, PALM, PDPN, PLA2G3, PLD1, PLEKHM1, PLK5, PLS1, PLXNA3, PLXNB1, PLXNB2, PLXNB3, PLXNC1, PLXND1, PODXL,
POU4F2, PPFIA2, PPP1R35, PRKCD, PRKCI, PRNP, PROM2, PSEN1, PTEN, PTK2B, PTK7, PTPRS, RAB10, RAB11A, RAB11FIP3, RAB17, RAB29, RAB40B, RAB5A, RABEP2, RAC2, RAC3, RALA, RAP2A, RAPGEF1,
RAPGEF2, RCC2, RETREG3, RIT2, RREB1, RTN4, RTN4RL1, RTN4RL2, RUFY3, RYK, SARM1, SAXO1, SCARF1, SDCCAG8, SEMA3A, SEMA3G, SEMA4D, SEMA7A, SEPTIN7, SETX, SEZ6, SFRP1, SFRP2, SH3YL1, SHANK3,
SHOX2, SLIT2, SPOCK1, SRCIN1, SS18L1, STK24, STK26, STMN2, SYNE1, SYNE2, TANC2, TAPT1, TBC1D30, TBC1D7, TBR1, TESK1, THY1, TIAM2, TMEM216, TNF, TNN, TOX, TREM2, TRIM32, TRPM2,
TRPV2, TWF1, TWF2, ULK1, ULK2, VIL1, VIM, VPS35, WASF2, WDR44, WNT1, WNT3A, WNT5A, WRAP73, YAP1, ZFP91, ZFYVE27, ZMYND10, ZNF296, ZNF365
